Disease: mega-corpus-callosum syndrome with cerebellar hypoplasia and cortical malformations
Species: Caenorhabditis elegans
Database: Alliance of Genome Resources disease annotations
Description: A syndromic intellectual disability characterized by global developmental delay, impaired intellectual development, and characteristic brain abnormalities that has material basis in heterozygous mutation in the MAST1 gene on chromosome 19p13.13.
Identifier: DOID:0111403
Synonyms: MAST1-RELATED CONDITION; MCCCHCM
Parent terms: is a autosomal dominant disease; is a syndromic intellectual disability
Evidence codes: IEA electronic annotation

Associated genes (1):
- kin-4 (non-specific serine/threonine protein kinase): implicated via orthology, IEA based on MAST1 (Hsa), Mast1 (Mmu)
